CHEMBL135604
Homo sapiens, DSigDB

Evidence: Therapeutic Target Database

Inhibitor (5):
CHRM1, CHRM2, CHRM3, CHRM4, CHRM5
